GO term: nucleoside phosphate biosynthetic process
Species: Canis lupus familiaris
Database: Gene Ontology annotations
Description: The chemical reactions and pathways resulting in the formation of a nucleoside phosphate.
Identifier: GO:1901293
Synonyms: nucleoside phosphate anabolism; nucleoside phosphate biosynthesis; nucleoside phosphate formation; nucleoside phosphate synthesis
Parent terms: is a nucleoside phosphate metabolic process; is a nucleobase-containing compound biosynthetic process; is a organophosphate biosynthetic process
Child terms with annotated genes: nucleoside monophosphate biosynthetic process (39); nucleoside diphosphate biosynthetic process (13); purine nucleoside triphosphate biosynthetic process (86); pyrimidine nucleoside triphosphate biosynthetic process (24); nucleotide biosynthetic process (191); ribonucleoside triphosphate biosynthetic process (93); nucleotide-sugar biosynthetic process (24); coenzyme A biosynthetic process (10); nucleoside bisphosphate biosynthetic process (2); acyl-CoA biosynthetic process (26)
Aspect: biological process
Evidence codes: IEA electronic annotation

Genes annotated directly (1):
- DCK (deoxycytidine kinase): involved in, IEA

Further genes annotated to more specific terms (248):
A0A8I3MA15, A0A8I3MB71, A0A8I3MKT0, A0A8I3N0R2, A0A8I3N318, A0A8I3N496, A0A8I3N5P6, A0A8I3NAZ1, A0A8I3NB76, A0A8I3NBQ2, A0A8I3NGE7, A0A8I3NMI0, A0A8I3NNM6, A0A8I3NQ83, A0A8I3NS85, A0A8I3NTN5, A0A8I3NUP2, A0A8I3NY31, A0A8I3NYX1, A0A8I3NZZ6, A0A8I3P208, A0A8I3P3A2, A0A8I3P5G0, A0A8I3P7K9, A0A8I3P9E7,
A0A8I3PC93, A0A8I3PFP3, A0A8I3PI79, A0A8I3PM93, A0A8I3PSY6, A0A8I3PUD1, A0A8I3PX73, A0A8I3PXG0, A0A8I3PYV1, A0A8I3Q3L5, A0A8I3Q3T4, A0A8I3Q3V2, A0A8I3QA49, A0A8I3RTP7, A0A8I3RUV0, A0A8I3RXW2, A0A8I3RYY3, A0A8I3RZC5, A0A8I3RZX0, A0A8I3S1H3, A0A8I3S4V2, A0A8I3SBB6, ACACA, ACACB, ACAT1,
ACLY, ACOT7, ACSL5, ACSL6, ACSS1, ACSS2, ADA, ADCY1, ADCY10, ADCY2, ADCY3, ADCY4, ADCY5, ADCY6, ADCY7, ADCY8, ADCY9, ADK, ADSL, ADSS1, ADSS2, AFMID, AK1, AK2, AK3,
AK4, AMPD1, AMPD2, AMPD3, APRT, ASPDH, ATIC, ATP5F1A, ATP5F1B, ATP5F1C, ATP5F1D, ATP5F1E, ATP5MC1, ATP5MC2, ATP5MC3, ATP5ME, ATP5MG, ATP5PF, ATP5PO, ATP6, ATP8, CAD, CDADC1, CMAS, CMPK1,
CMPK2, COASY, COX11, CTPS1, CTPS2, DCAKD, DGUOK, DHODH, DLAT, DLD, DLST, DTYMK, DUT, E2RHH8, ELOVL1, ELOVL3, ELOVL4, ELOVL5, ELOVL6, ELOVL7, FCSK, FLAD1, FPGT, GARS1, GART,
GCDH, GFPT1, GFPT2, GFUS, GMDS, GMPPA, GMPPB, GMPS, GNPDA1, GNPDA2, GNPNAT1, GUCY1A1, GUCY1A2, GUCY1B1, GUCY2C, GUCY2D, GUCY2F, GUK1, HAAO, HK1, HPRT1, IDO1, IDO2, IMPDH1, IMPDH2,
KARS1, KMO, KYNU, LOC100683222, LOC100685007, LOC100855425, LOC102151128, LOC102151342, LOC102151856, LOC102154372, LOC102154486, LOC102155863, LOC102156116, LOC102156885, LOC102157398, LOC119866701, LOC119867101, LOC119872230, LOC119879505, LOC477518, LOC482600, LOC483943, LOC606974, LOC607011, LOC608048,
LOC610725, MIMS2, MLYCD, MMUT, MPI, MTHFD1, NADK, NADSYN1, NAMPT, NANS, NAPRT, NME1, NME2, NME4, NME5, NME6, NME7, NME9, NMNAT1, NMNAT2, NMNAT3, NPPA, NPPB, NPPC, NPR1,
NPR2, NUDT2, OGDH, PAICS, PANK1, PANK2, PANK3, PANK4, PAPSS1, PAPSS2, PCCA, PDHA1, PDHX, PFAS, PGM3, PMM1, PMM2, PNP, PPAT, PPCDC, PPCS, PRPS1, PRPS1L1, PRPS2, PRPSAP1,
PRPSAP2, PRTFDC1, QPRT, RFK, RRM1, RRM2, RRM2B, SHMT1, SLC25A51, SLC35C1, SLC4A7, STOML2, TGFB1, TK1, TK2, TYMS, UAP1, UCK1, UCK2, UCKL1, UGDH, UMPS, UXS1
